otic vesicle (part 2 of 4)
Danio rerio, Alliance of Genome Resources curated wild-type expression

Epithelial sac present beside the fifth rhombomere; forms the semicircular canals dorsally and the otolith organs ventrally, and houses the acoustico-vestibular sensory epithelia (maculae) of hair cells. (Also see Anatomical Atlas entry for ear by T. Whitfield.)

Identifier: ZFA:0000051
Synonyms: otocyst; ov
Parent terms: is a anatomical entity; is a embryonic structure
Child terms with annotated genes: immature macula (17); otolith (31); otic vesicle protrusion (9)
Aspect: zebrafish anatomy

Genes expressed here, continued:
- lgr6: (Hatching:Long-pec, RNA in situ) PMID:21570488; (Larval:Protruding-mouth, RNA in situ) PMID:21570488; 2 more
- fkbp10b: (Segmentation:26+ somites, RNA in situ); (Segmentation:20-25 somites, RNA in situ); 1 more
- ehd1a: (Hatching:Long-pec, RNA in situ) PMID:25686250; (Larval:Protruding-mouth, RNA in situ) PMID:25686250; 1 more
- kiaa0319l: (Hatching:Long-pec, RNA in situ) PMID:30950042
- dlgap5: (Hatching:Long-pec, RNA in situ); (Pharyngula:High-pec, RNA in situ)
- ahcyl2b: (Hatching:Long-pec, RNA in situ); (Pharyngula:Prim-25, RNA in situ); 5 more
- prdx3 (peroxiredoxin 3): (Larval:Day 4, RNA in situ) PMID:31727854
- hgfb: (Pharyngula:Prim-25, RNA in situ) PMID:19035351; (Segmentation:14-19 somites, RNA in situ) PMID:19035351
- plagl2: (Pharyngula:Prim-5, RNA in situ) PMID:16378757; (Pharyngula:Prim-25, RNA in situ) PMID:16378757; 1 more
- plod1a: (Hatching:Long-pec, RNA in situ) PMID:17056240; (Pharyngula:Prim-5, RNA in situ) PMID:17056240
- ostc: (Pharyngula:High-pec, RNA in situ); (Pharyngula:Prim-25, RNA in situ); 2 more
- col5a1: (Hatching:Long-pec, RNA in situ) PMID:20647059; (Hatching:Long-pec, RNA in situ) PMID:20102740; 2 more
- pih1d1: (Pharyngula:Prim-15, RNA in situ) PMID:29741156
- optn: (Larval:Day 4, RNA in situ) PMID:25329564
- nid2a: (Pharyngula:High-pec, RNA in situ); (Hatching:Long-pec, RNA in situ)
- nog3: (Hatching:Long-pec, RNA in situ) PMID:17908182
- srsf5a: (Hatching:Long-pec, RNA in situ) PMID:28934490
- cemip2: (Hatching:Long-pec, RNA in situ) PMID:21896629
- im:6911434: (Pharyngula:Prim-15, RNA in situ); (Pharyngula:Prim-5, RNA in situ); 5 more
- ccdc85al (coiled-coil domain containing 85A, like): (Pharyngula:Prim-15, RNA in situ); (Pharyngula:Prim-25, RNA in situ)
- tmc5: (Larval:Protruding-mouth, RNA in situ) PMID:42031255; (Pharyngula:Prim-5, RNA in situ) PMID:42031255; 2 more
- foxo3b: (Larval:Protruding-mouth, RNA in situ) PMID:21915332; (Hatching:Long-pec, RNA in situ) PMID:21915332
- gja1b: (Hatching:Long-pec, RNA in situ) PMID:15895415
- gbgt1l4: (Pharyngula:Prim-5, RNA in situ); (Segmentation:26+ somites, RNA in situ); 3 more
- wfs1b: (Hatching:Long-pec, RNA in situ) PMID:35325133
- nars1: (Hatching:Long-pec, RNA in situ) PMID:34872004
- mrps33 (mitochondrial ribosomal protein S33): (Hatching:Long-pec, RNA in situ); (Pharyngula:Prim-15, RNA in situ); 5 more
- slc26a10: (Segmentation:26+ somites, RNA in situ); (Pharyngula:Prim-5, RNA in situ); 1 more
- fadd: (Pharyngula:Prim-5, RNA in situ) PMID:17656375; (Hatching:Long-pec, RNA in situ) PMID:17656375
- wdr31: (Pharyngula:Prim-5, RNA in situ) PMID:37208194
- glulb: (Pharyngula:Prim-5, RNA in situ); (Hatching:Long-pec, RNA in situ); 1 more
- fgfbp1b: (Pharyngula:Prim-5, RNA in situ) PMID:29551495
- sharpin: (Hatching:Long-pec, RNA in situ) PMID:20956555; (Pharyngula:Prim-15, RNA in situ) PMID:20956555; 1 more
- prkaa1: (Pharyngula:Prim-25, RNA in situ); (Pharyngula:Prim-15, RNA in situ)
- etv5b: (Pharyngula:High-pec, RNA in situ); (Pharyngula:Prim-15, RNA in situ) PMID:15366005; 10 more
- svila: (Pharyngula:Prim-25, RNA in situ); (Pharyngula:Prim-15, RNA in situ)
- gpx4b: (Pharyngula:Prim-25, RNA in situ); (Segmentation:20-25 somites, RNA in situ); 6 more
- rasl11b: (Hatching:Long-pec, RNA in situ); (Larval:Protruding-mouth, RNA in situ) PMID:18197245; 7 more
- igf2a: (Larval:Protruding-mouth, RNA in situ) PMID:24929032; (Hatching:Long-pec, RNA in situ) PMID:24929032; 1 more
- tmc8: (Hatching:Long-pec, RNA in situ) PMID:42031255; (Pharyngula:Prim-5, RNA in situ) PMID:42031255; 2 more
- six1b: (Pharyngula:Prim-5, RNA in situ) PMID:17035528; (Pharyngula:Prim-5, RNA in situ) PMID:23444384; 5 more
- sh3bp4a: (Pharyngula:High-pec, RNA in situ); (Pharyngula:Prim-25, RNA in situ); 2 more
- dld: (Segmentation:14-19 somites, RNA in situ) PMID:9806913; (Pharyngula:Prim-5, RNA in situ) PMID:23747599; 1 more
- naalad2 (N-acetylated alpha-linked acidic dipeptidase 2): (Pharyngula:Prim-15, RNA in situ); (Pharyngula:High-pec, RNA in situ); 5 more
- col12a1a: (Pharyngula:Prim-5, immunohistochemistry) PMID:18983916
- id:ibd3148: (Pharyngula:Prim-5, RNA in situ)
- polr1a: (Pharyngula:Prim-5, RNA in situ) PMID:25913037
- col15a1b: (Pharyngula:Prim-15, RNA in situ) PMID:21044700; (Pharyngula:Prim-15, RNA in situ); 8 more
- kif7: (Segmentation:20-25 somites, immunohistochemistry) PMID:24339784
- lamb1a: (Hatching:Long-pec, RNA in situ) PMID:21246659; (Pharyngula:Prim-5, RNA in situ) PMID:21246659; 1 more
- tmc2a: (Larval:Day 4, RNA in situ) PMID:42031255; (Hatching:Long-pec, RNA in situ) PMID:42031255; 1 more
- st14a: (Pharyngula:Prim-5, RNA in situ) PMID:17728346
- pkma (pyruvate kinase M1/2a): (Pharyngula:Prim-25, RNA in situ); (Pharyngula:Prim-15, RNA in situ)
- npy8br: (Hatching:Long-pec, RNA in situ) PMID:15891072; (Hatching:Pec-fin, RNA in situ) PMID:15891072
- grhl2b: (Pharyngula:Prim-5, RNA in situ) PMID:21610158; (Pharyngula:Prim-5, RNA in situ) PMID:22223680; 2 more
- cd74a: (Larval:Protruding-mouth, RNA in situ) PMID:22210003; (Pharyngula:Prim-5, RNA in situ) PMID:22210003; 2 more
- calm2b (calmodulin 2b, (phosphorylase kinase, delta)): (Pharyngula:Prim-25, RNA in situ); (Segmentation:20-25 somites, RNA in situ); 3 more
- spint2: (Pharyngula:Prim-5, RNA in situ) PMID:33826923
- cfap161 (cilia and flagella associated protein 161): (Segmentation:26+ somites, RNA in situ); (Segmentation:20-25 somites, RNA in situ); 3 more
- pkp1b: (Pharyngula:High-pec, RNA in situ); (Pharyngula:Prim-5, RNA in situ); 5 more
- tjp1b: (Pharyngula:Prim-5, RNA in situ) PMID:17632043; (Larval:Day 4, RNA in situ) PMID:17632043
- dio3a: (Pharyngula:Prim-15, RNA in situ) PMID:25004091; (Hatching:Long-pec, RNA in situ) PMID:25004091
- kcnma1a: (Pharyngula:Prim-5, cDNA clone) PMID:17541769; (Segmentation:20-25 somites, cDNA clone) PMID:17541769; 2 more
- gsdmeb: (Hatching:Long-pec, RNA in situ) PMID:16566913
- loxl3b: (Pharyngula:High-pec, RNA in situ); (Hatching:Long-pec, RNA in situ)
- bnc1: (Segmentation:14-19 somites, RNA in situ) PMID:19956727
- pcdh18a: (Segmentation:14-19 somites, RNA in situ) PMID:18468594; (Segmentation:1-4 somites, RNA in situ) PMID:18468594; 3 more
- atp1b1a (ATPase Na+/K+ transporting subunit beta 1a): (Pharyngula:Prim-5, RNA in situ); (Segmentation:20-25 somites, RNA in situ); 5 more
- myo7aa (myosin VIIAa): (Pharyngula:Prim-5, RNA in situ) PMID:25758224; (Segmentation:20-25 somites, RNA in situ) PMID:25758224; 1 more
- gpx8: (Hatching:Long-pec, RNA in situ); (Pharyngula:High-pec, RNA in situ)
- spata4: (Pharyngula:Prim-5, RNA in situ); (Segmentation:26+ somites, RNA in situ); 5 more
- si:ch211-204c21.1: (Pharyngula:High-pec, RNA in situ); (Hatching:Long-pec, RNA in situ); 2 more
- col14a1a: (Pharyngula:Prim-5, RNA in situ) PMID:23325806; (Pharyngula:Prim-5, RNA in situ); 7 more
- cd74b (CD74 molecule, major histocompatibility complex, class II invariant chain b): (Hatching:Long-pec, RNA in situ) PMID:22210003; (Pharyngula:Prim-5, RNA in situ) PMID:22210003; 2 more
- disc1: (Hatching:Long-pec, RNA in situ) PMID:21859895; (Pharyngula:Prim-5, RNA in situ) PMID:18996920; 1 more
- mapk15: (Pharyngula:Prim-5, RNA in situ); (Segmentation:26+ somites, RNA in situ); 4 more
- dachd: (Hatching:Long-pec, RNA in situ); (Segmentation:26+ somites, RNA in situ); 5 more
- ankrd45: (Segmentation:20-25 somites, RNA in situ); (Pharyngula:Prim-25, RNA in situ); 6 more
- nanos2: (Pharyngula:Prim-15, RNA in situ) PMID:34389512
- lama5: (Pharyngula:Prim-15, RNA in situ); (Pharyngula:High-pec, RNA in situ); 5 more
- wnt9a (wingless-type MMTV integration site family, member 9A): (Hatching:Long-pec, RNA in situ) PMID:21093584
- sulf1: (Pharyngula:Prim-5, RNA in situ) PMID:23583585; (Hatching:Pec-fin, RNA in situ) PMID:20981828; 1 more
- adgra3: (Pharyngula:Prim-5, RNA in situ) PMID:23821037
- itga5: (Hatching:Long-pec, RNA in situ); (Pharyngula:High-pec, RNA in situ)
- kdelr2b: (Pharyngula:High-pec, RNA in situ); (Pharyngula:Prim-15, RNA in situ); 2 more
- otomp (otolith matrix protein): (Pharyngula:Prim-25, RNA in situ); (Segmentation:20-25 somites, RNA in situ); 10 more
- msx2b: (Segmentation:26+ somites, RNA in situ); (Pharyngula:Prim-25, RNA in situ); 3 more
- msi2b: (Pharyngula:Prim-5, RNA in situ) PMID:24420905; (Pharyngula:Prim-15, RNA in situ) PMID:24420905
- tpst1 (tyrosylprotein sulfotransferase 1): (Pharyngula:High-pec, RNA in situ); (Hatching:Long-pec, RNA in situ)
- pdlim3a: (Hatching:Long-pec, RNA in situ) PMID:17045553
- armc10 (armadillo repeat containing 10): (Larval:Day 4, RNA in situ) PMID:28849214; (Larval:Protruding-mouth, RNA in situ) PMID:28849214
- ak8: (Segmentation:20-25 somites, RNA in situ); (Segmentation:26+ somites, RNA in situ); 4 more
- seta: (Larval:Day 5, RNA in situ) PMID:27754889; (Hatching:Long-pec, RNA in situ) PMID:27754889
- jam2a (junctional adhesion molecule 2a): (Pharyngula:Prim-5, RNA in situ) PMID:22815827; (Segmentation:20-25 somites, RNA in situ) PMID:22815827
- ckap4: (Pharyngula:High-pec, RNA in situ); (Hatching:Long-pec, RNA in situ)
- crebbpa: (Pharyngula:Prim-5, RNA in situ) PMID:26260685
- vhl: (Hatching:Long-pec, RNA in situ) PMID:27777301
- serp1: (Pharyngula:High-pec, RNA in situ); (Hatching:Long-pec, RNA in situ)
- ncam1a: (Pharyngula:Prim-25, immunohistochemistry) PMID:21890892; (Pharyngula:High-pec, RNA in situ); 1 more
- cahz: (Segmentation:26+ somites, RNA in situ); (Larval:Protruding-mouth, RNA in situ); 6 more
- cabp1a: (Hatching:Long-pec, RNA in situ) PMID:23341937
- kcng4b: (Hatching:Long-pec, RNA in situ) PMID:27729411; (Pharyngula:Prim-15, RNA in situ) PMID:27729411
- robo4: (Pharyngula:Prim-5, RNA in situ) PMID:17708418
- dachc (dachshund c): (Hatching:Long-pec, RNA in situ) PMID:11850192; (Pharyngula:High-pec, RNA in situ) PMID:11850192; 2 more
- naa10: (Pharyngula:Prim-5, RNA in situ) PMID:26251455
- pxylp1: (Segmentation:20-25 somites, RNA in situ); (Pharyngula:Prim-5, RNA in situ); 1 more
- pdlim2: (Larval:Day 4, RNA in situ) PMID:17045553; (Pharyngula:Prim-15, RNA in situ) PMID:17045553; 2 more
- cldnf: (Pharyngula:Prim-25, RNA in situ); (Pharyngula:Prim-15, RNA in situ); 5 more
- dlx2a: (Pharyngula:Prim-15, RNA in situ) PMID:17616924; (Hatching:Long-pec, RNA in situ) PMID:17616924
- prkcda: (Pharyngula:Prim-5, RNA in situ); (Pharyngula:Prim-25, RNA in situ); 3 more
- glula: (Pharyngula:Prim-25, RNA in situ); (Pharyngula:Prim-15, RNA in situ); 6 more
- ribc2: (Pharyngula:Prim-5, RNA in situ); (Segmentation:20-25 somites, RNA in situ); 1 more
- dusp6: (Pharyngula:Prim-5, RNA in situ) PMID:25473832
- ppp1r7: (Hatching:Long-pec, RNA in situ); (Pharyngula:Prim-25, RNA in situ)
- arnt2: (Pharyngula:Prim-5, RNA in situ) PMID:12151636
- rdh8a: (Hatching:Long-pec, RNA in situ); (Pharyngula:High-pec, RNA in situ)
- shroom3 (shroom family member 3): (Pharyngula:Prim-5, RNA in situ) PMID:23136387; (Hatching:Long-pec, RNA in situ) PMID:23136387; 1 more
- gtpbp1l: (Pharyngula:Prim-25, RNA in situ); (Segmentation:26+ somites, RNA in situ); 5 more
- vwa2: (Pharyngula:Prim-5, RNA in situ) PMID:19861176
- macc1: (Hatching:Long-pec, RNA in situ) PMID:23559552; (Pharyngula:Prim-5, RNA in situ) PMID:23559552
- crb2a: (Pharyngula:Prim-25, immunohistochemistry) PMID:18364699
- ndrg2: (Pharyngula:Prim-25, RNA in situ); (Pharyngula:Prim-5, RNA in situ) PMID:37373150; 8 more
- anos1b: (Larval:Day 4, RNA in situ) PMID:10585565; (Pharyngula:Prim-5, RNA in situ) PMID:10585565; 1 more
- rrad: (Pharyngula:Prim-5, RNA in situ); (Segmentation:26+ somites, RNA in situ); 5 more
- veph1: (Pharyngula:Prim-15, RNA in situ); (Pharyngula:Prim-25, RNA in situ); 2 more
- iqgap1: (Pharyngula:Prim-25, RNA in situ) PMID:26286209; (Segmentation:14-19 somites, RNA in situ) PMID:26286209
- hmgb1b: (Hatching:Long-pec, RNA in situ); (Larval:Protruding-mouth, RNA in situ); 2 more
- sbno1: (Pharyngula:Prim-5, RNA in situ) PMID:20503374
- irx3a: (Pharyngula:Prim-15, RNA in situ); (Pharyngula:Prim-25, RNA in situ); 1 more
- foxl1: (Pharyngula:Prim-5, RNA in situ) PMID:16980626; (Pharyngula:Prim-15, RNA in situ) PMID:16980626
- cdh1: (Segmentation:26+ somites, RNA in situ) PMID:27791112
- mir133b: (Hatching:Long-pec, RNA in situ) PMID:27471470
- rbp5: (Pharyngula:Prim-15, RNA in situ); (Hatching:Long-pec, RNA in situ); 5 more
- ptch2: (Segmentation:20-25 somites, RNA in situ) PMID:16510503
- hm13: (Hatching:Long-pec, RNA in situ); (Pharyngula:High-pec, RNA in situ)
- ugt1b1: (Pharyngula:Prim-15, RNA in situ); (Segmentation:26+ somites, RNA in situ); 3 more
- prdx5: (Larval:Day 4, RNA in situ) PMID:31727854
- men1: (Hatching:Long-pec, RNA in situ) PMID:10818209
- odad3: (Segmentation:20-25 somites, RNA in situ) PMID:25192045
- gfi1b: (Segmentation:14-19 somites, RNA in situ) PMID:27432513
- selenow2b: (Pharyngula:High-pec, RNA in situ); (Hatching:Long-pec, RNA in situ)
- ntm: (Pharyngula:High-pec, RNA in situ); (Hatching:Long-pec, RNA in situ)
- foxm1 (forkhead box M1): (Pharyngula:Prim-5, RNA in situ) PMID:39761737
- ntrk3b: (Pharyngula:Prim-5, RNA in situ) PMID:33391871; (Pharyngula:Prim-5, RNA in situ) PMID:29322524
- sb:cb915: (Pharyngula:High-pec, RNA in situ); (Segmentation:20-25 somites, RNA in situ); 5 more
- msmo1: (Pharyngula:Prim-25, RNA in situ) PMID:15827125
- lypd6: (Pharyngula:Prim-25, RNA in situ); (Pharyngula:Prim-5, RNA in situ); 5 more
- lifrb: (Pharyngula:Prim-5, RNA in situ) PMID:18201692
- fgfrl1a: (Segmentation:26+ somites, RNA in situ); (Pharyngula:High-pec, RNA in situ); 8 more
- mdga2a: (Larval:Protruding-mouth, immunohistochemistry) PMID:25572423
- kcnj15: (Hatching:Long-pec, RNA in situ) PMID:34558132
- ephb4a: (Hatching:Long-pec, RNA in situ); (Pharyngula:Prim-15, RNA in situ); 2 more
- mpped2: (Segmentation:20-25 somites, RNA in situ); (Pharyngula:Prim-15, RNA in situ); 4 more
- cabp1b: (Segmentation:20-25 somites, RNA in situ); (Hatching:Long-pec, RNA in situ); 5 more
- cry3a: (Pharyngula:Prim-5, RNA in situ) PMID:32848183
- zgc:66479: (Hatching:Long-pec, RNA in situ); (Pharyngula:High-pec, RNA in situ)
- pth2: (Pharyngula:Prim-5, RNA in situ) PMID:21880859; (Hatching:Long-pec, RNA in situ); 2 more
- col11a1a: (Hatching:Long-pec, RNA in situ) PMID:20647059; (Hatching:Long-pec, RNA in situ); 5 more
- kctd10: (Larval:Protruding-mouth, RNA in situ) PMID:24705121; (Larval:Day 4, RNA in situ) PMID:24705121; 1 more
- phf21ab (PHD finger protein 21Ab): (Pharyngula:Prim-5, RNA in situ) PMID:22770980
- pcbp2: (Hatching:Long-pec, RNA in situ) PMID:32007595
- flrt1a: (Hatching:Long-pec, RNA in situ); (Pharyngula:Prim-25, RNA in situ); 2 more
- vgll4b: (Pharyngula:Prim-25, RNA in situ) PMID:29454044; (Pharyngula:Prim-5, RNA in situ) PMID:29454044; 3 more
- ildr1b: (Pharyngula:Prim-15, RNA in situ) PMID:24990150; (Pharyngula:Prim-5, RNA in situ) PMID:24990150; 1 more
- cdh6: (Pharyngula:Prim-5, RNA in situ) PMID:23571216
- gmppab: (Pharyngula:High-pec, RNA in situ); (Hatching:Long-pec, RNA in situ)
- flot2a: (Pharyngula:Prim-15, RNA in situ) PMID:15690489; (Segmentation:14-19 somites, RNA in situ) PMID:15690489
- pacrg: (Pharyngula:High-pec, RNA in situ); (Pharyngula:Prim-15, RNA in situ); 5 more
- ehd1b: (Hatching:Long-pec, RNA in situ) PMID:25686250; (Larval:Protruding-mouth, immunohistochemistry) PMID:25686250
- tbx1 (T-box transcription factor 1): (Pharyngula:Prim-5, RNA in situ) PMID:21205785; (Hatching:Long-pec, RNA in situ) PMID:16323078; 4 more
- rbm24a: (Pharyngula:Prim-5, RNA in situ) PMID:22345307; (Larval:Protruding-mouth, RNA in situ) PMID:25170925
- dusp14: (Segmentation:26+ somites, RNA in situ); (Larval:Protruding-mouth, RNA in situ) PMID:35401113; 2 more
- neo1a (neogenin 1a): (Hatching:Long-pec, RNA in situ) PMID:22214306
- lamb2: (Hatching:Long-pec, RNA in situ) PMID:21246659
- fosab (Fos proto-oncogene, AP-1 transcription factor subunit b): (Larval:Day 5, RNA in situ) PMID:37664458; (Larval:Day 4, RNA in situ) PMID:36077499
- pdlim3b (PDZ and LIM domain 3b): (Larval:Day 4, RNA in situ) PMID:17045553
- otx1: (Pharyngula:Prim-25, RNA in situ) PMID:8619954; (Pharyngula:Prim-25, RNA in situ); 22 more
- hs3st2: (Hatching:Long-pec, RNA in situ) PMID:17075882; (Pharyngula:Prim-5, RNA in situ) PMID:17075882
- ddt: (Larval:Protruding-mouth, RNA in situ) PMID:22210003; (Pharyngula:Prim-5, RNA in situ) PMID:22210003; 1 more
- rer1: (Larval:Protruding-mouth, RNA in situ) PMID:23479743
- pls1: (Segmentation:26+ somites, RNA in situ); (Pharyngula:Prim-25, RNA in situ); 3 more
- rargb: (Pharyngula:Prim-5, RNA in situ) PMID:25473832
- sb:eu939: (Pharyngula:High-pec, RNA in situ); (Hatching:Long-pec, RNA in situ)
- esrp2: (Pharyngula:Prim-5, RNA in situ) PMID:29180615; (Pharyngula:High-pec, RNA in situ); 1 more
- gsnb: (Pharyngula:Prim-25, RNA in situ); (Pharyngula:Prim-5, RNA in situ)
- igf2b: (Pharyngula:Prim-5, RNA in situ) PMID:24929032
- pald1a: (Hatching:Long-pec, RNA in situ); (Pharyngula:High-pec, RNA in situ)
- rps6ka3a: (Hatching:Long-pec, RNA in situ); (Pharyngula:High-pec, RNA in situ)
- atp1a1a.4: (Segmentation:20-25 somites, RNA in situ); (Pharyngula:Prim-25, RNA in situ); 5 more
- ncam1b: (Pharyngula:Prim-25, RNA in situ); (Pharyngula:Prim-5, immunohistochemistry) PMID:21890892; 7 more
- sec13: (Pharyngula:High-pec, RNA in situ); (Hatching:Long-pec, RNA in situ)
- hdac3: (Pharyngula:Prim-15, RNA in situ) PMID:26395281; (Pharyngula:Prim-5, RNA in situ) PMID:26395281
- dnajc6: (Pharyngula:Prim-5, RNA in situ) PMID:20082716
- haspin: (Pharyngula:Prim-5, RNA in situ) PMID:34299370
- prkacba (protein kinase, cAMP-dependent, catalytic, beta a): (Pharyngula:Prim-5, RNA in situ) PMID:30468770; (Larval:Protruding-mouth, RNA in situ) PMID:30468770; 1 more
- rock2a: (Hatching:Long-pec, RNA in situ) PMID:12062050
- csnk1e: (Hatching:Long-pec, RNA in situ) PMID:18064361; (Pharyngula:Prim-5, RNA in situ) PMID:18064361; 1 more
- si:ch211-198a12.6: (Pharyngula:Prim-5, RNA in situ)
- dnaaf11 (dynein axonemal assembly factor 11): (Pharyngula:Prim-5, immunohistochemistry) PMID:18539122; (Pharyngula:Prim-5, RNA in situ) PMID:18539122
- ambra1b: (Larval:Day 6, RNA in situ) PMID:23348054; (Larval:Day 4, RNA in situ) PMID:23348054
- col18a1a: (Segmentation:20-25 somites, RNA in situ); (Pharyngula:Prim-5, RNA in situ); 7 more
- ankef1a: (Pharyngula:Prim-5, RNA in situ) PMID:31520739; (Larval:Day 5, RNA in situ) PMID:31520739; 1 more
- rhbdl2: (Segmentation:20-25 somites, RNA in situ); (Pharyngula:Prim-5, RNA in situ); 3 more
- fgfr1a: (Segmentation:20-25 somites, RNA in situ) PMID:25473832; (Pharyngula:Prim-5, RNA in situ) PMID:19733072; 1 more
- capslb: (Pharyngula:Prim-25, RNA in situ); (Hatching:Long-pec, RNA in situ); 2 more
- chd7 (chromodomain helicase DNA binding protein 7): (Pharyngula:Prim-5, RNA in situ) PMID:21901784
- pth2ra: (Hatching:Long-pec, RNA in situ) PMID:21880859; (Pharyngula:Prim-15, RNA in situ); 2 more
- etv4: (Hatching:Long-pec, RNA in situ) PMID:21184241; (Hatching:Long-pec, RNA in situ); 4 more
- csf1rb: (Pharyngula:Prim-15, RNA in situ) PMID:33298459; (Pharyngula:Prim-25, RNA in situ) PMID:33298459
- erlec1 (endoplasmic reticulum lectin 1): (Hatching:Long-pec, RNA in situ); (Pharyngula:High-pec, RNA in situ)
- prkacaa: (Larval:Protruding-mouth, RNA in situ) PMID:30468770; (Hatching:Long-pec, RNA in situ) PMID:30468770; 1 more
- fgfr2: (Pharyngula:Prim-25, RNA in situ) PMID:23850987; (Pharyngula:Prim-5, RNA in situ) PMID:23850987; 2 more
- shox2: (Segmentation:14-19 somites, RNA in situ) PMID:36594417
- ywhaqb: (Hatching:Long-pec, RNA in situ) PMID:17127101
- si:dkey-239d21.1: (Hatching:Long-pec, RNA in situ); (Pharyngula:Prim-15, RNA in situ); 2 more
- slc1a3a: (Hatching:Long-pec, RNA in situ); (Pharyngula:Prim-15, RNA in situ); 5 more
- selenof: (Pharyngula:High-pec, RNA in situ); (Hatching:Long-pec, RNA in situ)
- csnk1a1: (Hatching:Long-pec, RNA in situ) PMID:18064361; (Pharyngula:Prim-5, RNA in situ) PMID:18064361
- chst7: (Pharyngula:Prim-5, RNA in situ) PMID:25793894
- hs6st2: (Hatching:Long-pec, RNA in situ) PMID:17075883; (Pharyngula:Prim-5, RNA in situ) PMID:17075883
- cd82a: (Pharyngula:Prim-5, RNA in situ)
- lamc1: (Hatching:Long-pec, RNA in situ) PMID:21246659; (Pharyngula:Prim-25, RNA in situ); 7 more
- grhl2a: (Pharyngula:Prim-5, RNA in situ) PMID:19757382
- atoh1a: (Pharyngula:Prim-15, RNA in situ) PMID:29355523; (Pharyngula:Prim-5, RNA in situ) PMID:29355523; 11 more
- lmx1bb: (Larval:Protruding-mouth, RNA in situ) PMID:39651757; (Larval:Protruding-mouth, RNA in situ) PMID:23942840; 5 more
- wnt11f2: (Pharyngula:Prim-15, RNA in situ); (Pharyngula:High-pec, RNA in situ); 7 more
- galnt17: (Hatching:Long-pec, RNA in situ) PMID:25026003; (Pharyngula:Prim-5, RNA in situ) PMID:25026003; 1 more
- loxhd1b: (Pharyngula:Prim-5, RNA in situ) PMID:36505516
- mcoln1b: (Pharyngula:Prim-5, RNA in situ) PMID:23585356
- ahsa1b: (Hatching:Long-pec, RNA in situ) PMID:35830921; (Pharyngula:Prim-5, RNA in situ) PMID:35830921; 1 more
- ext1c: (Hatching:Long-pec, RNA in situ) PMID:15614771
- col11a1b: (Larval:Protruding-mouth, RNA in situ) PMID:20102740; (Larval:Protruding-mouth, RNA in situ) PMID:20647059
- igdcc3: (Hatching:Long-pec, RNA in situ); (Pharyngula:Prim-15, RNA in situ); 2 more
- sb:cb571: (Pharyngula:Prim-5, RNA in situ); (Segmentation:26+ somites, RNA in situ); 1 more
- fgf22 (fibroblast growth factor 22): (Pharyngula:Prim-25, RNA in situ) PMID:23789101; (Pharyngula:Prim-5, RNA in situ) PMID:23789101; 1 more
- pawr: (Pharyngula:Prim-25, RNA in situ); (Pharyngula:Prim-15, RNA in situ); 5 more
- gak: (Pharyngula:Prim-5, RNA in situ) PMID:20082716
- gria4b: (Pharyngula:Prim-5, RNA in situ) PMID:18224707
- ywhabl: (Hatching:Long-pec, RNA in situ) PMID:17127101
- fgf18b: (Pharyngula:Prim-5, RNA in situ); (Segmentation:26+ somites, RNA in situ); 4 more
- diras1a: (Hatching:Long-pec, RNA in situ) PMID:26635085; (Pharyngula:Prim-25, RNA in situ) PMID:26635085
- gpc5a: (Pharyngula:Prim-5, RNA in situ) PMID:24244720; (Segmentation:20-25 somites, RNA in situ) PMID:24244720
- wnt2bb: (Pharyngula:Prim-5, RNA in situ) PMID:16799568
- smtnl2: (Hatching:Long-pec, RNA in situ); (Pharyngula:High-pec, RNA in situ)
- irx1a: (Pharyngula:Prim-25, RNA in situ) PMID:17685478; (Segmentation:26+ somites, RNA in situ) PMID:15497138
- chga: (Pharyngula:Prim-25, RNA in situ); (Pharyngula:Prim-5, RNA in situ)
- slc15a2: (Larval:Protruding-mouth, RNA in situ) PMID:16317081; (Hatching:Pec-fin, RNA in situ) PMID:16317081; 2 more
- aldh2.2: (Segmentation:20-25 somites, RNA in situ); (Pharyngula:Prim-15, RNA in situ); 3 more
- slitrk6: (Hatching:Long-pec, RNA in situ) PMID:24123428
- ccn2a: (Pharyngula:Prim-25, RNA in situ)
- mcm4: (Pharyngula:High-pec, RNA in situ); (Hatching:Long-pec, RNA in situ)
- sdf2l1: (Segmentation:26+ somites, RNA in situ); (Pharyngula:Prim-25, RNA in situ); 3 more
- idh1: (Pharyngula:Prim-5, RNA in situ); (Pharyngula:Prim-15, RNA in situ); 5 more
- agbl4: (Hatching:Long-pec, RNA in situ) PMID:24743595
- unc119a2: (Larval:Day 4, RNA in situ) PMID:31055152
- myhz1.1: (Segmentation:14-19 somites, RNA in situ) PMID:18078791
- ephb3a: (Pharyngula:High-pec, RNA in situ); (Hatching:Long-pec, RNA in situ)
- col4a5 (collagen type IV alpha 5 chain): (Segmentation:26+ somites, RNA in situ); (Pharyngula:Prim-15, RNA in situ) PMID:17982451; 4 more
- msx3: (Hatching:Long-pec, RNA in situ); (Hatching:Long-pec, RNA in situ) PMID:17908182; 5 more
- irx2a: (Pharyngula:Prim-5, RNA in situ); (Segmentation:20-25 somites, RNA in situ); 5 more
- dnase1l4.1: (Pharyngula:Prim-5, RNA in situ); (Segmentation:20-25 somites, RNA in situ); 1 more
- prox1a: (Pharyngula:Prim-5, immunohistochemistry) PMID:9767161
- bmp3: (Larval:Day 5, RNA in situ) PMID:25328556; (Hatching:Long-pec, RNA in situ) PMID:25328556; 2 more
- hsf2: (Hatching:Pec-fin, RNA in situ) PMID:16938384; (Pharyngula:Prim-25, RNA in situ) PMID:16938384
- bnc2: (Segmentation:14-19 somites, RNA in situ) PMID:19956727
- mustn1a: (Hatching:Long-pec, RNA in situ) PMID:27565701
- pcdh19: (Pharyngula:Prim-25, RNA in situ) PMID:19757381; (Hatching:Long-pec, RNA in situ) PMID:19615992; 1 more
- foxg1c: (Segmentation:20-25 somites, RNA in situ) PMID:19379839; (Pharyngula:Prim-5, RNA in situ) PMID:19379839
- crb3a: (Pharyngula:Prim-5, RNA in situ) PMID:16713951; (Larval:Protruding-mouth, RNA in situ) PMID:16713951; 1 more
- myo1eb: (Segmentation:20-25 somites, RNA in situ); (Segmentation:26+ somites, RNA in situ); 5 more
- lrrc8aa: (Hatching:Long-pec, RNA in situ) PMID:31941702
- gjb8: (Larval:Protruding-mouth, RNA in situ) PMID:24811980; (Pharyngula:Prim-5, RNA in situ) PMID:20737512
- hsd3b7: (Pharyngula:High-pec, RNA in situ); (Hatching:Long-pec, RNA in situ)
- sulf2b: (Pharyngula:Prim-5, RNA in situ) PMID:20981828; (Pharyngula:Prim-25, RNA in situ) PMID:20981828; 2 more
- ak2: (Larval:Protruding-mouth, RNA in situ) PMID:31727854; (Larval:Day 5, RNA in situ) PMID:31727854; 1 more
- septin7a: (Pharyngula:Prim-25, RNA in situ); (Hatching:Long-pec, RNA in situ)
- gpx4a: (Larval:Day 4, RNA in situ) PMID:31727854
- sema3c: (Segmentation:14-19 somites, RNA in situ) PMID:15882579
- dkk3a: (Larval:Protruding-mouth, RNA in situ) PMID:21889616; (Pharyngula:Prim-25, RNA in situ) PMID:21889616; 1 more
- im:7145044: (Pharyngula:Prim-15, RNA in situ); (Pharyngula:High-pec, RNA in situ); 2 more
- xirp2a: (Pharyngula:High-pec, RNA in situ); (Pharyngula:Prim-15, RNA in situ); 2 more
- mybpc2b (myosin binding protein Cb): (Segmentation:20-25 somites, RNA in situ); (Pharyngula:Prim-5, RNA in situ); 3 more
- cdkn1ba: (Pharyngula:Prim-5, RNA in situ) PMID:21205785
- rarga: (Pharyngula:Prim-5, RNA in situ) PMID:25473832
- txndc12: (Hatching:Long-pec, RNA in situ) PMID:30359749; (Pharyngula:Prim-5, RNA in situ) PMID:30359749
- atp1b2b: (Hatching:Long-pec, RNA in situ); (Pharyngula:Prim-25, RNA in situ); 6 more
- zgc:63569: (Segmentation:26+ somites, RNA in situ); (Pharyngula:Prim-5, RNA in situ); 1 more
